# regulation of chloride transport

Organism: Rattus norvegicus
Source: Gene Ontology annotations
Aspect: biological process
Evidence codes: ISO sequence orthology

Any process that modulates the frequency, rate or extent of chloride transport.

Genes annotated directly (4):
- Abcb1a (ATP binding cassette subfamily B member 1A): involved in, ISO
- Atp8b1 (ATPase phospholipid transporting 8B1): involved in, ISO
- Ca2 (carbonic anhydrase 2): acts upstream of or within, ISO
- Ca7 (carbonic anhydrase 7): acts upstream of or within, ISO

Further genes annotated to more specific terms (1):
Gabre

Identifier: GO:2001225
Parent terms: is a regulation of monoatomic anion transport
Regulates: regulates chloride transport
Child terms with annotated genes: negative regulation of chloride transport (1)
